# Zfp345

Organism: Mus musculus
Source: miEAA, miRTarBase mature

microRNAs (10):
- mmu-miR-706
- mmu-miR-665-3p
- mmu-miR-139-5p
- mmu-miR-290a-5p
- mmu-miR-339-5p
- mmu-miR-10a-5p
- mmu-miR-10b-5p
- mmu-miR-3082-5p
- mmu-miR-292a-5p
- mmu-miR-5135
